REACTOME_SENSORY_PERCEPTION
Mus musculus, MSigDB 2026.2.Mm, Reactome pathways

Sensory Perception

Exact source: R-MMU-9709957

Members (208):
Or10g7, Or5d14, Clps, Or10s1, Opn1mw, Apoc2, Lrp12, Rbp4, Dhrs3, Or1e20, Sdr9c7, Gnal, Or4f4b, Lrp8, Rbp3, Or2j3, Tas2r139, Gucy2f, Or1e19, Or1e1, Myo7a, Apoa1, Or5p80, Or1e16, Gpc3,
Or1e31, Gnb5, Or2w3, Apom, Akr1c14, Agrn, Rpe65, Apob, Or13c3, Gpc1, Or4l1, Or4q3, Akr1c19, Tas1r1, Camkmt, Akr1c13, Fnta, Cyp4v3, Rlbp1, Dhrs9, Or1e32, Or4c12, Or2c1, Ppef1, Or7c70,
Stra6, Tas1r3, Or1e33, Or11h4, Scnn1a, Lrat, Or2a20, Apoe, Rdh1, Tas2r105, Or2t1, Or8b56, Or51e1, Cnga1, Akr1c20, Itpr3, Tas2r108, Gnat3, Tas2r130, Ttr, Or14a260, Or10x1, Grk4, Or2a51, Or5k1b,
Tas2r126, Or10h1b, Or11h4b, Or1e34, Or1e29, Or2w1, Or11h6, Lrp1, Apoa2, Or10j5, Tas2r144, Or56a5, Tas2r107, Or5al1, Or6f1, Pde6b, Or2t49, Rho, Rdh11, Apoa4, Or56a4, Gucy2e, Gpihbp1, Calm1, Or1e25,
Or8d23, Or1e22, Gngt1, Gnat1, Or3a1, Or9g20, Or11a4, Or2t48, Rcvrn, Nmt1, Or4d2b, Fntb, Calm3, Or8b3, Tas2r118, Rgs9, Or10g9, Tas1r2, Sag, Or2at4, Rdh10, Or10h1, Tas2r119, Or51e2, Or1e35,
Gpc2, Gpc6, Or1d2, Awat2, Or7d9, Lrp2, Cngb1, Opn1sw, Or1e17, Lpl, Rdh5, Tas2r120, Akr1c21, Or1n2, Pde6g, Gnb3, Scnn1b, Or10g9b, Sdc2, Akr1c18, Lrp10, Nmt2, Tas2r137, Or7g27, Gpc4,
Or6p1, Scnn1g, Or2b11, Or8u9, Gpc5, Guca1b, Or1e1c, Abca4, Metap2, Or8k3, Grk1, Or8b3b, Akr1b10, Tas2r140, Akr1c12, Akr1c6, Hsd17b6, Tas2r121, Tas2r136, Rbp1, Plb1, Guca1a, Or51d1, Rdh12, Or2l13,
Or14j1, Rbp2, Or4f4-ps1, Akr1cl, Sdc4, Or1e26, Gnb1, Or2t43, Or1e30, Or51ai2, Or2f1, Or4f17, Apoc2l, Bco1, Pnlip, Or1e21, Metap1, Or10g3, Or1e23, Or2t47, Bco2, Or2t46, Or5k1, Or1a1b, Calm2,
Tas2r138, Sdc3, Or10h5, Gng13, Rgs9bp, Sdc1, Or2t29, Or2a57
